hot
Homo sapiens, Harmonizome dataset GeneRIF Biological Term Annotations

Set type: biological term
Association: gene-biological term associations from literature-supported statements describing functions of genes
Measurement: association by literature curation

Genes (108):
ABCD1, ACE2, ADA, AHR, AICDA, ANKH, APC, ATP7B, ATP8B1, BRAF, BRCA1, CCL2, CDH1, CDKN2A, CHUK, COL7A1, COMT, CRYAA, CSNK2A2, CTNNB1, CYP17A1, CYP1A2, CYP1B1, CYP2D6, DMD,
DYSF, EGFR, ERBB2, ESR1, ESR2, FGFR1, FGFR2, FGFR3, GBA1, GH1, GHR, GLI3, GLS, GNRH1, GPC3, H3-4, HIF1A, HNRNPA2B1, HRAS, HRES1, HSPA1A, IDH1, IDH2, IHH, IKBKB,
INHBB, ITGB3, JAK2, KCNQ1, KCNQ4, KCNT1, KDR, KIT, KRAS, LEP, LMNA, MAFB, MAPT, MECP2, MKI67, MLH1, MYH9, MYO7A, NOS3, NR4A2, PAH, PANK2, PARP1, PDGFRA, PHEX,
PHF6, PIGA, PIK3CA, PKD2, PMS2, PRKCG, PRKN, PROP1, PROZ, PSEN1, PTEN, PTGS2, PTPN11, RAB27A, RAC2, RET, RUNX1, RUNX1T1, RYR1, SERPINA10, SH2B3, SLC7A7, SRD5A2, STAT3, TCF7L2,
TK2, TOPBP1, TP53, TRAF3, TRPS1, UBIAD1, UNG, VEGFA
